Phenotype: Mullerian duct degeneration
Species: Mus musculus
Database: Mouse Genome Informatics, Mammalian Phenotype annotations of single-gene genotypes
Description: a retrogressive impairment of function or destruction of the transient embryonic drainage tubes of the embryonic kidney (mesonephric tubules) that empty into the cloaca and in the female develop into the oviducts, uterus, and vagina
Identifier: MP:0006426
Synonyms: Muller duct degeneration; paramesonephric duct degeneration
Parent terms: is a abnormal Mullerian duct morphology

Genes whose perturbation gives this phenotype (1):
- Pax2 (paired box 2): Pax2<tm1Pgr>/Pax2<tm1Pgr> PMID:8575306; Pax2<tm1Mbu>/Pax2<tm1Mbu> PMID:10934015
